microRNA set: chemotaxis
Species: Homo sapiens
Database: miEAA, miRPathDB GO Biological process mature

microRNAs (24):
- hsa-miR-34c-5p
- hsa-miR-203a-3p
- hsa-miR-452-5p
- hsa-miR-200a-3p
- hsa-miR-128-1-5p
- hsa-miR-126-3p
- hsa-miR-145-5p
- hsa-miR-451a
- hsa-miR-335-5p
- hsa-miR-449a
- hsa-miR-31-3p
- hsa-miR-146a-5p
- hsa-miR-34a-5p
- hsa-miR-22-3p
- hsa-miR-200b-3p
- hsa-miR-204-5p
- hsa-miR-1-3p
- hsa-miR-200c-3p
- hsa-miR-133b
- hsa-miR-135a-5p
- hsa-miR-205-5p
- hsa-miR-199a-5p
- hsa-miR-124-3p
- hsa-miR-23a-3p
